histone H1-4S27 kinase activity
Bos taurus, Gene Ontology annotations

Catalysis of the reaction: histone H1-4-serine (position 187) + ATP = histone H1-4-phosphoserine (position 187) + ADP.

Identifier: GO:0140197
Parent terms: is a protein serine/threonine kinase activity; is a histone H1 kinase activity
Aspect: molecular function
Evidence codes: IEA electronic annotation

Genes annotated directly (1):
- AURKB (aurora kinase B): enables, IEA
